Gene set: PMC5303736-Table 1.XLSX-Sheet4-Table S1-4 Differentially Methylated Genes In HT29 Cells Treated With 5-FU And 5-azadC Versus Untreated Control STK36
Species: Homo sapiens
Database: Enrichr library Rummagene kinases
Study: PMC5303736
Set type: gene sets mined from supplementary tables of open-access papers
Resource: https://rummagene.com/

Genes (143):
AGTPBP1, ALG10, ALG10B, ALKBH5, AP3M2, ARHGEF10, ARHGEF7, ARPP21, ARRDC3, ASCC3, ATP11B, ATP5F1A, BBS5, CCDC138, CDH9, CDK6, CENPF, CEPT1, CHRNA6, CLEC10A, CNTN1, CREB5, CSMD3, CYTH1, DLGAP2,
DNAH14, DOCK5, DROSHA, EDIL3, EGFR, EIF4E3, EOMES, EPB41L2, EPHB3, EPM2AIP1, ERAP1, ERRFI1, EXOSC8, F2RL2, FBXO16, FER, FEZF2, FHIT, FILIP1, FUT8, GABRA1, GLUL, GNPNAT1, GRM3, HAO2,
HERC2, HOXA13, HPCAL4, JCAD, KCNU1, KIF2B, KRTAP24-1, LDLRAD2, LEPROTL1, LHFPL7, LMO3, LPAR1, LRMDA, LRRC7, MAGI1, MARCHF5, MBTD1, MEIS1, MLEC, MLLT10, MNDA, NEB, NEK5, NME5, NRG1,
NRXN3, NUDT7, OSGEPL1, OXTR, PALLD, PARD3B, PATJ, PCBP3, PCDHB1, PCNX4, PDE10A, PHF21A, PI15, PLAG1, PMS1, PRDM2, PRDM8, PRKG1, PROP1, PTPN9, PYHIN1, RAB22A, RAD54L2, RASGEF1B, RBFOX1,
REG3A, REG3G, RFESD, RGS12, RGS6, RHEB, RRM2B, SALL3, SBSPON, SCYL3, SDC2, SEC61A1, SH3RF1, SLC16A4, SLC17A2, SLC30A4, SLC35A3, SLC35D1, SMAD6, SMYD2, SOX9, SRP54, STAG1, STAR, STAU1,
SYNJ1, SYNJ2BP, TANC2, TAPBP, TCIM, TENM2, TIPARP, TMEM215, TMEM41B, TRIO, TSBP1, TTC3, UGGT1, UTP11, VPS37A, XIRP2, YTHDC1, ZDHHC21
